Gene set: Caudal duplication
Species: Homo sapiens
Database: Enrichr library Rare Diseases AutoRIF ARCHS4 Predictions
Set type: genes associated with a disease
Resource: https://amp.pharm.mssm.edu/geneshot/

Genes (200):
ZNF219, MCM7, CDK16, NR2F6, RND2, MAZ, NONO, ZNF768, IRF2BP1, KIF26A, HNRNPAB, HNRNPL, NLGN2, DAB2IP, RAC3, HCFC1, TTYH3, DVL3, NT5DC2, PKMYT1, MBD3, TBC1D16, CDK2AP1, CERS1, ERF,
ILF3, EIF3B, H2AX, KDM1A, BTBD2, CLIP2, KHDRBS1, HNRNPA3, CDC20, GAL, DNMT1, TEAD4, SMO, FOXC1, SMPD4, NEO1, MLEC, SALL1, TUBB, BUB1B, FBXL19, SSRP1, UBFD1, GPRC5B, CARM1,
LZTS2, TICRR, ZNF358, CDC25A, LRIG1, ZNF205, MTSS2, VARS1, NRARP, SREBF2, CHAF1A, GNA11, BCAR1, ESPL1, MARCKSL1, FGD1, UBA1, ZMYND19, LRRN1, ZNF703, PTPRS, CTB-50L17.10, B4GALNT4, MEGF8, DCLK2,
RANGAP1, NACC1, HNRNPU, CSPG5, CKAP5, CHD4, ZBTB12, YBX2, BCAN, INCENP, LMNB1, PTBP1, FSCN1, WSCD1, ADGRL1, FKBP4, B4GALT2, KCTD15, PES1, SFPQ, MTA1, VANGL2, AGAP1, CBX2, CDT1,
OLIG1, PPP1R26, BOD1, IPO5, UBE2S, MEX3D, PCNA, SLC6A8, ZC3H7B, PLXNB3, ZNF598, ABL1, STRN4, PLCB3, CHTF18, TMEM132E, LLGL1, FBRSL1, HNRNPUL1, HNRNPA0, ALYREF, GOLM1, DBN1, EHMT2, POLRMT,
TEAD2, PCDHGC3, PRRC2B, SMARCA4, ICMT, LMNB2, PTOV1, PELP1, C1QL1, AIF1L, DAG1, SCAF1, THOP1, DDR1, LRP4, SENP3, KIF4A, RTKN, ATN1, PLK1, DDX11, TNPO2, CIT, CADM4, LRP3,
PTMS, EPB41L2, PARP1, WDR5, NELFB, RCC2, CDC42EP1, TCOF1, FAM168B, ARHGAP35, NSD2, CHERP, CDC42BPB, CSNK1E, UBQLN4, EEF2, GTF3C1, MYBL2, TRIM28, CBX1, E2F1, SMARCD1, MCM2, SELENON, ATAD3A,
PRRC2A, KIFC1, SF3A2, U2AF2, ITM2C, AHCY, CACNG7, ACVR1B, FOXM1, AP3D1, CDCA5, RCOR2, MCM4, ZCCHC14, SERBP1, PPP5C, KHSRP, SAPCD2, SH3PXD2B, SPINDOC, OLIG2, INTS1, CAD, SCRIB, PIK3R2
